Organism: Mus musculus
Source: miEAA, TransmiR Transcription factors precursor

microRNAs (254):
mmu-mir-466b-7, mmu-mir-467a-1, mmu-let-7b, mmu-mir-669g, mmu-mir-466b-5, mmu-mir-7670, mmu-mir-466c-1, mmu-mir-7073, mmu-mir-466f-1, mmu-mir-721, mmu-mir-701, mmu-mir-33, mmu-mir-6403, mmu-mir-6977, mmu-mir-669e, mmu-mir-669a-9, mmu-mir-1898, mmu-mir-669o, mmu-mir-669a-12, mmu-mir-6380, mmu-mir-3081, mmu-mir-466b-1, mmu-mir-669a-7, mmu-mir-20a, mmu-mir-6402,
mmu-mir-466o, mmu-mir-200a, mmu-mir-467a-10, mmu-mir-12197, mmu-mir-669j, mmu-mir-669a-1, mmu-mir-3074-1, mmu-mir-30e, mmu-mir-206, mmu-mir-6909, mmu-mir-466e, mmu-mir-5617, mmu-mir-3108, mmu-mir-125b-2, mmu-mir-3077, mmu-mir-6999, mmu-mir-125b-1, mmu-mir-199b, mmu-mir-466b-8, mmu-mir-1188, mmu-mir-7656, mmu-mir-7664, mmu-mir-17, mmu-mir-19a, mmu-mir-466h,
mmu-mir-6931, mmu-mir-342, mmu-mir-19b-1, mmu-mir-148b, mmu-mir-6352, mmu-mir-7000, mmu-mir-344-1, mmu-mir-26a-1, mmu-mir-6539, mmu-mir-6935, mmu-mir-3473d, mmu-mir-1894, mmu-mir-467e, mmu-mir-466g, mmu-mir-133b, mmu-mir-6934, mmu-mir-669a-3, mmu-mir-1895, mmu-mir-3099, mmu-mir-466b-6, mmu-mir-6906, mmu-mir-669m-2, mmu-mir-297c, mmu-mir-429, mmu-mir-204,
mmu-mir-709, mmu-mir-5124a, mmu-mir-467a-2, mmu-mir-7660, mmu-mir-7685, mmu-mir-7084, mmu-mir-1192, mmu-mir-7074, mmu-mir-669a-10, mmu-mir-6951, mmu-mir-669a-5, mmu-mir-21a, mmu-mir-1955, mmu-mir-3154, mmu-mir-1958, mmu-mir-669p-2, mmu-mir-669d-2, mmu-mir-1982, mmu-mir-669d, mmu-mir-92a-1, mmu-mir-688, mmu-mir-6998, mmu-mir-30c-1, mmu-mir-5121, mmu-mir-3062,
mmu-mir-1927, mmu-mir-1953, mmu-mir-3104, mmu-mir-877, mmu-let-7c-2, mmu-mir-143, mmu-mir-7651, mmu-mir-1945, mmu-mir-466f-2, mmu-mir-467b, mmu-mir-7041, mmu-mir-466b-2, mmu-mir-345, mmu-let-7a-2, mmu-mir-6988, mmu-mir-12184, mmu-mir-466l, mmu-mir-1933, mmu-mir-7115, mmu-mir-466m, mmu-mir-466f-3, mmu-mir-669a-8, mmu-mir-12201, mmu-mir-5130, mmu-mir-467a-6,
mmu-mir-3109, mmu-mir-466c-3, mmu-mir-6911, mmu-mir-12193, mmu-mir-6916, mmu-mir-676, mmu-mir-1901, mmu-mir-6351, mmu-mir-139, mmu-mir-5625, mmu-mir-7688, mmu-mir-1943, mmu-mir-297a-4, mmu-mir-466c-2, mmu-mir-8095, mmu-mir-7053, mmu-mir-669f, mmu-mir-6997, mmu-mir-338, mmu-mir-6899, mmu-mir-7087, mmu-mir-3092, mmu-mir-669b, mmu-mir-7054, mmu-mir-466d,
mmu-mir-7080, mmu-mir-770, mmu-mir-5114, mmu-mir-7231, mmu-let-7c-1, mmu-mir-467c, mmu-mir-6957, mmu-mir-467d, mmu-mir-7021, mmu-mir-466p, mmu-mir-713, mmu-mir-467a-3, mmu-mir-325, mmu-mir-6541, mmu-mir-297a-2, mmu-mir-7005, mmu-mir-124-2, mmu-mir-344c, mmu-mir-7661, mmu-mir-7687, mmu-mir-706, mmu-mir-6353, mmu-mir-935, mmu-mir-6236, mmu-mir-7662,
mmu-mir-100, mmu-mir-669k, mmu-mir-466a, mmu-mir-669c, mmu-mir-6943, mmu-mir-6387, mmu-mir-423, mmu-mir-5113, mmu-mir-6993, mmu-mir-8107, mmu-mir-488, mmu-mir-6897, mmu-mir-467a-7, mmu-mir-7061, mmu-mir-297b, mmu-mir-200b, mmu-mir-467a-5, mmu-mir-3076, mmu-mir-128-2, mmu-mir-5620, mmu-mir-29b-2, mmu-mir-18a, mmu-mir-3101, mmu-mir-6926, mmu-mir-669m-1,
mmu-mir-467a-4, mmu-mir-7219, mmu-mir-669a-6, mmu-mir-467a-8, mmu-mir-101c, mmu-mir-466b-3, mmu-mir-22, mmu-mir-3079, mmu-mir-5624, mmu-mir-466n, mmu-mir-7118, mmu-mir-9-2, mmu-mir-99a, mmu-mir-7001, mmu-mir-466b-4, mmu-mir-6976, mmu-mir-210, mmu-mir-1191b, mmu-mir-5123, mmu-mir-6339, mmu-mir-8098, mmu-mir-669a-2, mmu-mir-6910, mmu-mir-6481, mmu-mir-297a-3,
mmu-mir-3098, mmu-mir-7026, mmu-mir-6917, mmu-mir-669a-11, mmu-mir-181b-1, mmu-mir-341, mmu-mir-29c, mmu-mir-669l, mmu-mir-181a-1, mmu-mir-7035, mmu-mir-669i, mmu-mir-874, mmu-mir-6398, mmu-mir-6540, mmu-mir-6996, mmu-mir-1904, mmu-mir-1249, mmu-mir-1843a, mmu-mir-9b-2, mmu-mir-690, mmu-mir-6956, mmu-mir-669h, mmu-mir-7032, mmu-mir-3971, mmu-mir-669p-1,
mmu-mir-669a-4, mmu-mir-2139, mmu-mir-467a-9, mmu-mir-763

microRNA set: Olig2
